# synapse maturation

Organism: Canis lupus familiaris
Source: Gene Ontology annotations
Aspect: biological process
Evidence codes: IBA biological aspect of ancestor; IEA electronic annotation

The process that organizes a synapse so that it attains its fully functional state. Synaptic maturation plays a critical role in the establishment of effective synaptic connections in early development.

Genes annotated directly: involved in, IEA (5):
BCAN, CX3CR1, IGSF21, LNX1, SYBU

Genes annotated directly: involved in, IBA; IEA (4):
SEZ6L2, SEZ6L, SEZ6, PALM

Identifier: GO:0060074
Synonyms: synaptic maturation
Parent terms: is a developmental maturation; is a synapse organization; part of nervous system development
